Organism: Homo sapiens
Source: KEA3, GTEx.coexp library
Content: genes co-expressed with the kinase across GTEx samples

Co-expressed genes (300):
AAK1 ABCA5 ABHD12B ABITRAM ABLIM2 ABRAXAS2 ACOT8 ACVR1B ADCK2 AFG2B AFG3L2 ALDOA ALKBH4 AMPD3 ANKRD46 AP3S2 AP5M1 ARL5A ARL8B ASB16 ASB8 ATE1 ATG16L1 ATP6V1A B3GNT4
BCL11A BCL2L13 BCL7A BLOC1S2 BORCS6 BRF2 BTF3L4 C19orf73 C22orf39 C2CD2L C5orf22 CAB39 CACNB1 CAMK1D CAP2 CCDC43 CCSAP CDS1 CELSR2 CIPC CLASP1 CLCN4 CLIP1 CNKSR1 CNOT7
COMMD9 COPS3 CRKL DAGLB DBNDD1 DCTN4 DDX59 DENND10 DNAJC7 DOP1B DPP8 DSTYK DYNC1LI1 ECPAS EEF1A2 EGLN1 EIF4E3 ELMOD1 ELOVL4 EMC3 ENSA EPHB6 EPS15L1 EXOC6 EXOC8
EXOSC5 FAM174A FAM234B FAN1 FBXL17 FBXL18 FBXO28 FBXO45 FBXO48 FBXW7 FHIP1A FSTL4 GNRHR2 GPATCH3 GPHN GPKOW GRSF1 GSK3A GSK3B GUF1 HCCS HECTD1 HERC3 HINT3 HOMER1
HYCC2 IDE ILRUN IMPA2 IP6K3 IQSEC2 JPH1 KAT14 KBTBD4 KCMF1 KCNJ11 KCNJ12 KCNQ5 KDM1B KEAP1 KICS2 KIF1B KIF21A KLHL18 KLHL38 KLHL8 KPNA1 KPNA4 L2HGDH LCMT1
LGALSL LIN54 LIN7B LINC01003 LINC01963 LINC02035 LINGO4 LMBRD2 LMO1 LMTK2 LRRC47 LYSMD4 MACO1 MAP1LC3B MAP2K4 MAP2K6 MAPK9 MARK2 MCUR1 MIOS MRLN MRPS30 MTMR1 MYH14 MYO18A
MYPOP NAA30 NDFIP2 NDUFAF6 NFYC NKAPD1 NOA1 NPEPPS NSFL1C OLA1 OPA1 ORC4 OSBPL11 OSBPL2 OSBPL6 PAK1 PARG PCMT1 PDIK1L PDPK1 PEX11B PHAF1 PIGH PIGX PITHD1
PKIA PLAA PMS2 PNPLA1 POP7 PPM1A PPM1B PPM1L PPP1R14C PPP2CA PPP3CB PPP6C PRCC PRDM10 PREP PRKCQ PRKN PSMD7 PTPN3 PTPN4 PVRIG RAB3D RAB40C RAB5B RAF1
RAMAC RASGRP1 RB1CC1 RBBP5 RBFOX1 RBM18 RCHY1 RHOT1 RMND5A RNF123 RORA RORC RPP14 RRAGD RTF1 RTN2 RTN3 RUNDC1 RXRA RYR1 SCHIP1 SCN1B SELENOI SETD6 SLC16A10
SLC25A46 SLC49A4 SLC4A1AP SLC68A1 SLC8A3 SLU7 SMAP1 SMG1 SMIM13 SPAST SPRYD7 SPTB SRRD SSU72 STAM STAU2 STUB1 TACC2 TADA2B TATDN3 TBC1D22B TERF2 TFIP11 TMCC1 TMEM11
TMEM233 TMEM65 TOLLIP TOM1 TOX4 TRAPPC6B TRIM23 TRIM62 TRIM63 TRIM7 TSNAX TUBA4A TUBA8 TXNL1 UBAC1 UBE2D1 UBE2O UBE2QL1 UBE4A UBE4B UBL4A UBL7 UBOX5 UBQLN1 UBQLN2
UBR3 UCHL5 UCP3 USF3 USP38 VPS26B VPS4A VPS50 VTA1 WDR47 XTBD1 YWHAG ZBTB11 ZBTB33 ZBTB43 ZC3H8 ZFP3 ZFYVE9 ZMAT2 ZNF138 ZNF41 ZNF554 ZNF770 ZNF786 ZYG11B

Kinase: PIK3CB (phosphatidylinositol-4,5-bisphosphate 3-kinase catalytic subunit beta)
